Organism: Homo sapiens
Source: GenCC gene-disease validity submissions

Genes (1):
- QRSL1 (glutaminyl-tRNA amidotransferase subunit QRSL1): limited (autosomal recessive, Ambry Genetics); strong (autosomal recessive, Labcorp Genetics (formerly Invitae)) PMID:26741492 PMID:29440775; strong (autosomal recessive, PanelApp Australia) PMID:26741492 PMID:29440775; supportive (autosomal recessive, Orphanet) PMID:30237576 PMID:30283131

Disease: combined oxidative phosphorylation deficiency 40
Identifier: MONDO:0030006
